# PMC11996883-jci-135-181659-s295.pdf-62-ESRRA_ESRRA

Organism: Homo sapiens
Source: Harmonizome dataset Rummagene Transcription Factor Associations 2026
Set type: transcription factor
Association: gene-transcription factor associations from automated text-mining of biomedical literature
Measurement: association by text-mining

Genes (12):
- FGFR2 (fibroblast growth factor receptor 2)
- TSLP (thymic stromal lymphopoietin)
- TERT (telomerase reverse transcriptase)
- PPARG (peroxisome proliferator activated receptor gamma)
- NTRK3 (neurotrophic receptor tyrosine kinase 3)
- PDGFB (platelet derived growth factor subunit B)
- RUNX1T1 (RUNX1 partner transcriptional co-repressor 1)
- KAT6A (lysine acetyltransferase 6A)
- MYC (MYC proto-oncogene, bHLH transcription factor)
- HMGA2 (high mobility group AT-hook 2)
- RBM15 (RNA binding motif protein 15)
- MECOM (MDS1 and EVI1 complex locus)

Study: PMC11996883
